Organism: Rattus norvegicus
Source: Rat Genome Database Pathway Ontology annotations
Evidence codes: IEA electronic annotation; ISO sequence orthology

Genes annotated directly: IEA from KEGG (10):
B4galt2, Galk2, Ganc, Hk2, Hk3, Lalba, Mgam2, Pfkl, Pfkm, Pfkp

Genes annotated directly: IEA from KEGG; ISO from SMPDB (14):
Gaa, Gla, Akr1b1, Gale, Glb1, Galt, Galk1, B4galt1, Gck, G6pc1, Pgm1, Hk1, Ugp2, Lct

Pathway: galactose metabolic pathway
Those metabolic reactions involved in the synthesis, utilization and/or degradation of galactose - an aldohexose epimeric with glucose at the 4 carbon. Galactose is a component of lactose and other oligosaccharides, cerebrosides and gangliosides, and of various glycolipids and glycoproteins.
Identifier: PW:0000042
Parent terms: is a carbohydrate metabolic pathway
Child terms with annotated genes: altered galactose metabolic pathway (2)
